Phenotype: normal onset of mitotic metaphase/anaphase transition
Species: Schizosaccharomyces pombe
Database: PomBase single-locus phenotype annotations
Description: A cellular process phenotype in which the metaphase/anaphase transition of mitosis begins at the normal (i.e. indistinguishable from wild type) time relative to other cell cycle events.
Identifier: FYPO:0006917
Synonyms: normal onset of metaphase/anaphase transition of mitotic nuclear division
Parent terms: is a normal regulation of mitotic cell cycle; is a normal cell cycle phase transition

Genes whose perturbation gives this phenotype (5):
- klp9 (kinesin-6 family microtubule motor protein Klp9): klp9-2 (amino_acid_mutation, Not assayed or wild type, microscopy) PMID:31089172; klp9-G296A (amino_acid_mutation, Not assayed or wild type, microscopy) PMID:31089172
- fin1 (NIMA-like serine/threonine protein kinase Fin1): fin1-A5 (amino_acid_mutation, Not assayed or wild type, microscopy) PMID:15132994
- mto1 (gamma tubulin complex linker Mto1): mto1delta (deletion, microscopy) PMID:18562692
- cut7 (kinesin-5 family plus-end directed microtubule motor, bimC subfamily Cut7): cut7-122 (amino_acid_mutation, Not assayed or wild type, microscopy) PMID:31089172
- act1 (actin): act1-R183A,D184A (amino_acid_mutation, Not assayed or wild type, microscopy) PMID:18562692
